CMP biosynthetic process
Arabidopsis thaliana, Gene Ontology annotations

The chemical reactions and pathways resulting in the formation of CMP, cytidine monophosphate.

Identifier: GO:0009224
Synonyms: CMP anabolism; CMP biosynthesis; CMP formation; CMP synthesis
Parent terms: is a pyrimidine ribonucleoside monophosphate biosynthetic process; is a pyrimidine ribonucleotide biosynthetic process; is a CMP metabolic process
Aspect: biological process
Evidence codes: IEA electronic annotation

Genes annotated directly: involved in, IEA (5):
UKL4, UKL2, UK/UPRT1, UKL3, UKL5
